decreased protein localization to heterochromatin at silent mating-type cassette
Schizosaccharomyces pombe, PomBase single-locus phenotype annotations

A cell phenotype observed in the vegetative growth phase of the life cycle in which the localization of a protein to heterochromatin at the silenced mating-type cassettes is decreased.

Identifier: FYPO:0003573
Synonyms: decreased protein localisation to heterochromatin at silent mating-type cassette; decreased protein localization to heterochromatin at mating-type region; decreased protein localization to heterochromatin at silent mating-type cassette during vegetative growth; decreased protein localization to mating-type region heterochromatin; decreased protein localization to silent mating type heterochromatin; reduced protein localization to heterochromatin at silent mating-type cassette
Parent terms: is a decreased protein localization to heterochromatin during vegetative growth
Child terms with annotated genes: decreased protein localization to heterochromatin at mat2P silent mating-type cassette (2)

Genes whose perturbation gives this phenotype (29):
- ago1 (argonaute): ago1-D580A (amino_acid_mutation, Not assayed or wild type, Chromatin immunoprecipitation experiment) PMID:18345014; ago1delta (deletion, Chromatin immunoprecipitation experiment) PMID:15218150; ago1delta (deletion, Chromatin immunoprecipitation experiment) PMID:18345014
- amo1 (nuclear rim protein Amo1): amo1delta (deletion, Chromatin immunoprecipitation experiment) PMID:31883795
- caf1 (CCR4-NOT core DEDD family RNase subunit Caf1): caf1delta (deletion, Chromatin immunoprecipitation experiment) PMID:37279920
- chp1 (heterochromatin (HP1) family chromodomain protein Chp1): chp1-W44G (amino_acid_mutation, Not assayed or wild type, Chromatin immunoprecipitation experiment) PMID:15475954; chp1delta (deletion, Chromatin immunoprecipitation experiment) PMID:15475954
- chp2 (heterochromatin (HP1) family chromodomain protein Chp2): chp2+ (wild_type, Overexpression, Chromatin immunoprecipitation experiment) PMID:18809570; chp2delta (deletion, Chromatin immunoprecipitation experiment) PMID:18809570
- clr3 (class 2 histone deacetylase Clr3): clr3delta (deletion, Chromatin immunoprecipitation experiment) PMID:16246721; clr3-735 (amino_acid_mutation, Not assayed or wild type, Chromatin immunoprecipitation experiment) PMID:16246721
- clr4 (histone lysine H3-K9 methyltransferase (Suv39) Clr4): clr4-R320H (amino_acid_mutation, Not assayed or wild type, Chromatin immunoprecipitation experiment) PMID:11283354; clr4-G378S (amino_acid_mutation, Not assayed or wild type, Chromatin immunoprecipitation experiment) PMID:11283354; clr4-G486D (amino_acid_mutation, Not assayed or wild type, Chromatin immunoprecipitation experiment) PMID:15475954; 16 more
- cul4 (CLRC complex subunit, cullin 4): cul4-1 (fusion_or_chimera, Not assayed or wild type, Chromatin immunoprecipitation experiment) PMID:16127433; cul4-1 (fusion_or_chimera, Not assayed or wild type, Chromatin immunoprecipitation experiment) PMID:18345014
- dcr1 (dicer): dcr1delta (deletion, Chromatin immunoprecipitation experiment) PMID:15218150; dcr1delta (deletion, Chromatin immunoprecipitation experiment) PMID:15475954
- dri1 (RNA-binding protein involved in heterochromatin assembly Dri1): dri1delta (deletion, Chromatin immunoprecipitation experiment) PMID:33693625
- epe1 (Jmjc domain-containing protein Epe1): epe1+ (wild_type, Overexpression, Chromatin immunoprecipitation experiment) PMID:30573453; epe1-H297A (amino_acid_mutation, Not assayed or wild type, Chromatin immunoprecipitation experiment) PMID:37279920
- hht2 (histone H3 h3.2): hht2-K9R (amino_acid_mutation, Not assayed or wild type, Chromatin immunoprecipitation experiment) PMID:18345014
- mat1-Mc (M-specific transcription factor Mc): mat1-Mc- (partial_amino_acid_deletion, Not assayed or wild type, Chromatin immunoprecipitation experiment) PMID:22042869
- mit1 (SHREC complex ATP-dependent chromatin remodeller Mit1): mit1-FVI(epe1) (fusion_or_chimera, Not assayed or wild type, Chromatin immunoprecipitation experiment) PMID:39945308
- mot2 (CCR4-Not complex subunit Mot2): mot2delta (deletion, Chromatin immunoprecipitation experiment) PMID:37279920
- msc1 (Swr1 complex histone demethylase subunit Msc1): msc1delta (deletion, Chromatin immunoprecipitation experiment) PMID:19164572
- pcf1 (histone H3-H4 chaperone, CAF assembly factor (CAF-1) complex subunit A Pcf1): pcf1delta (deletion, Chromatin immunoprecipitation experiment) PMID:18761674
- pcr1 (DNA-binding transcription factor Pcr1): pcr1delta (deletion, Chromatin immunoprecipitation experiment) PMID:15218150
- pol1 (DNA-directed DNA polymerase alpha catalytic subunit POL1): swi7-1 (amino_acid_mutation, Not assayed or wild type, Chromatin immunoprecipitation experiment) PMID:11387218; swi7-H4 (unknown, Not assayed or wild type, Chromatin immunoprecipitation experiment) PMID:11581276
- raf1 (CLRC ubiquitin ligase complex WD repeat subunit Raf1/Dos1): raf1-R576H (amino_acid_mutation, Knockdown, Chromatin immunoprecipitation experiment) PMID:41501458
- rdp1 (RNA-directed RNA polymerase (RDRC) Rdp1): rdp1-D903A (amino_acid_mutation, Not assayed or wild type, Chromatin immunoprecipitation experiment) PMID:18345014; rdp1delta (deletion, Chromatin immunoprecipitation experiment) PMID:15218150; rdp1delta (deletion, Chromatin immunoprecipitation experiment) PMID:18345014
- rik1 (CLRC ubiquitin ligase complex WD repeat protein Rik1): rik1-304 (unknown, Not assayed or wild type, Chromatin immunoprecipitation experiment) PMID:11283354; rik1delta (deletion, Co-immunoprecipitation experiment) PMID:11780129
- set1 (histone H3-K4 methyltransferase Set1): set1delta (deletion, Chromatin immunoprecipitation experiment) PMID:35908934
- shf1 (histone H2B-K119 ubiquitin ligase complex (HULC) subunit Shf1): shf1delta (deletion, Chromatin immunoprecipitation experiment) PMID:35908934
- sir2 (histone deacetylase, Sirtuin family, NAD-dependent Sir2): sir2delta (deletion, Co-immunoprecipitation experiment) PMID:12867036
- swi2 (DNA recombination mediator Swi2): swi2-AT12-AA (amino_acid_mutation, Not assayed or wild type, Chromatin immunoprecipitation experiment) PMID:36951094; swi2-5A (amino_acid_mutation, Not assayed or wild type, Chromatin immunoprecipitation experiment) PMID:36951094
- swi6 (heterochromatin (HP1) family chromodomain protein Swi6): swi6-115 (amino_acid_mutation, Not assayed or wild type, Chromatin immunoprecipitation experiment) PMID:15475954; swi6-115 (amino_acid_mutation, Not assayed or wild type, Chromatin immunoprecipitation experiment) PMID:31883795; swi6delta (deletion, Chromatin immunoprecipitation experiment) PMID:22474355; 5 more
- tas3 (RITS complex subunit 3): tas3delta (deletion, Chromatin immunoprecipitation experiment) PMID:15475954
- wis1 (mitogen-activated protein kinase kinase Wis1): wis1-DD (amino_acid_mutation, Overexpression, reporter gene assay) PMID:38289024

Further genes annotated to more specific terms (1):
cbp1
